Organism: Gallus gallus
Source: miEAA, miRBase Chromosomes precursor

microRNAs (1):
- gga-mir-6566

microRNA set: AADN04000838.1
